Cell type: Unipolar brush cells (ubc), Brain
Species: Mus musculus
Database: singleCellBase
Papers: Childhood cerebellar tumours mirror conserved fetal transcriptional programs | Resolving medulloblastoma cellular architecture by single-cell genomics
Tissue: Brain

Markers, PMID 31043743 (1):
Eomes

Markers, PMID 31043743 (1):
Eomes

Markers, PMID 31341285 (2):
- Eomes (eomesodermin)
- Pax6 (paired box 6)
